Organism: Homo sapiens
Source: Enrichr library Rummagene transcription factors
Set type: gene sets mined from supplementary tables of open-access papers
Resource: https://rummagene.com/

Genes (43):
- IRAK3 (interleukin 1 receptor associated kinase 3)
- TOMM40 (translocase of outer mitochondrial membrane 40)
- TBK1 (TANK binding kinase 1)
- SRGAP1 (SLIT-ROBO Rho GTPase activating protein 1)
- BCL3 (BCL3 transcription coactivator)
- CBLC (Cbl proto-oncogene C)
- RASSF3 (Ras association domain family member 3)
- DPY19L2P1 (DPY19L2 pseudogene 1)
- CEACAM20 (CEA cell adhesion molecule 20)
- ZNF880 (zinc finger protein 880)
- DPY19L2 (dpy-19 like 2)
- YEATS4 (YEATS domain containing 4)
- GRIP1 (glutamate receptor interacting protein 1)
- PVR (PVR cell adhesion molecule)
- APOE (apolipoprotein E)
- MDM2 (MDM2 proto-oncogene)
- TBC1D30 (TBC1 domain family member 30)
- AVPR1A (arginine vasopressin receptor 1A)
- CCT2 (chaperonin containing TCP1 subunit 2)
- RXYLT1 (ribitol xylosyltransferase 1)
- APOC2 (apolipoprotein C2)
- IGSF23 (immunoglobulin superfamily member 23)
- GNS (glucosamine (N-acetyl)-6-sulfatase)
- PPM1H (protein phosphatase, Mg2+/Mn2+ dependent 1H)
- NUP107 (nucleoporin 107)
- TMBIM4 (transmembrane BAX inhibitor motif containing 4)
- BCAM (basal cell adhesion molecule (Lutheran blood group))
- HMGA2 (high mobility group AT-hook 2)
- CPM (carboxypeptidase M)
- SLC35E3 (solute carrier family 35 member E3)
- KICS2 (KICSTOR subunit 2)
- WIF1 (Wnt inhibitory factor 1)
- DYRK2 (dual specificity tyrosine phosphorylation regulated kinase 2)
- ZNF235 (zinc finger protein 235)
- CAND1 (cullin associated and neddylation dissociated 1)
- LEMD3 (LEM domain containing 3)
- CEACAM19 (CEA cell adhesion molecule 19)
- APOC1 (apolipoprotein C1)
- FRS2 (fibroblast growth factor receptor substrate 2)
- ZNF112 (zinc finger protein 112)
- DPY19L2P2 (DPY19L2 pseudogene 2)
- LYZ (lysozyme)
- MSRB3 (methionine sulfoxide reductase B3)

Gene set: PMC7825356-8844261.f3.docx-121-ZNF230 ZNF230
Study: PMC7825356
